Phenotype: increased inositol phosphate phosphatase activity
Species: Schizosaccharomyces pombe
Database: PomBase single-locus phenotype annotations
Description: A molecular function phenotype in which the observed rate of an inositol phosphate phosphatase activity is increased.
Identifier: FYPO:0005483
Parent terms: is a increased catalytic activity; is a abnormal inositol phosphate phosphatase activity

Genes whose perturbation gives this phenotype (1):
- asp1 (inositol hexakisphosphate kinase/inositol pyrophosphate synthase): asp1-C868S (amino_acid_mutation, Not assayed or wild type, Enzyme assay data) PMID:26422458; asp1-C905S (amino_acid_mutation, Not assayed or wild type, Enzyme assay data) PMID:26422458; asp1-C663S (amino_acid_mutation, Not assayed or wild type, Enzyme assay data) PMID:26422458; 3 more
